Organism: Homo sapiens
Source: Enrichr library Azimuth 2023
Set type: marker genes of a cell type
Resource: https://azimuth.hubmapconsortium.org/

Genes (9):
CKAP4, DERL3, DNAJB9, FKBP11, IGLV6-57, LINC02362, SDC1, SLAMF7, XBP1

Gene set: Tonsil-L2-Mature IgM+ PC
